Organism: Homo sapiens
Source: CellMarker 2.0
Tissue: Adipose tissue
Condition: normal

Marker genes (5):
- N-cadherin: experiment (PMID 31434495)
- Snail-1: experiment (PMID 31434495)
- Twist-1: experiment (PMID 31434495)
- vimentin: experiment (PMID 31434495)
- αSMA: experiment (PMID 31434495)

Cell type: Mesenchymal cell, Adipose tissue
Cell Ontology: CL:0008019
Papers: Endothelial-to-Mesenchymal Transition in Human Adipose Tissue Vasculature Alters the Particulate Secretome and Induces Endothelial Dysfunction. Arteriosclerosis, thrombosis, and vascular biology 2019 (PMID 31434495)
